# histone pre-mRNA 3'end processing complex

Organism: Homo sapiens
Source: Gene Ontology annotations
Aspect: cellular component
Evidence codes: IBA biological aspect of ancestor; IEA electronic annotation; ISS sequence or structural similarity

A ribonucleoprotein that binds to specific sites in, and is required for cleavage of, the 3'-end of histone pre-mRNAs. The complex contains the U7 snRNP and additional proteins, including the stem-loop binding protein (SLBP) and the exonuclease 3'hExo/Eri-1.

Genes annotated directly (6):
- ERI1 (exoribonuclease 1): part of, ISS
- LSM11 (LSM11, U7 small nuclear RNA associated): part of, ISS; IEA
- SLBP (stem-loop histone mRNA binding protein): part of, ISS; IBA; IEA
- SNRPB (small nuclear ribonucleoprotein polypeptides B and B1): part of, IEA
- SYNCRIP (synaptotagmin binding cytoplasmic RNA interacting protein): part of, ISS
- YBX1 (Y-box binding protein 1): part of, ISS; IEA

Identifier: GO:0071204
Synonyms: histone 3'end pre-mRNA complex
Parent terms: is a nuclear protein-containing complex; is a ribonucleoprotein complex
